purpura
Mus musculus, Mouse Genome Informatics, Mammalian Phenotype annotations of single-gene genotypes

a smooth, moderately sized hemorrhagic area, typically dark red to reddish purple, resulting from extarvasation of blood into the skin, mucous membrane, or serosal surface; a pupura becomes brown-yellow as it fades and does not blanch on applying pressure

Identifier: MP:0011515
Synonyms: purpurae
Parent terms: is a abnormal skin appearance

Genes whose perturbation gives this phenotype (3):
- Pdgfrb (platelet derived growth factor receptor, beta polypeptide): Pdgfrb<tm1Sor>/Pdgfrb<tm1Sor> PMID:7958864; Pdgfrb<tm2Sor>/Pdgfrb<tm2Sor> PMID:7958864
- Itgb3 (integrin beta 3): Itgb3<tm1Hyn>/Itgb3<tm1Hyn> PMID:9916135
- F2 (coagulation factor II): F2<tm1Sjd>/F2<tm1Sjd> PMID:9636195
